Organism: Homo sapiens
Source: Gene Ontology annotations
Aspect: biological process
Evidence codes: IEA electronic annotation; ISS sequence or structural similarity

Genes annotated directly (1):
- ABCA12 (ATP binding cassette subfamily A member 12): involved in, ISS; IEA

Further genes annotated to more specific terms (3):
LDLRAP1, ANXA2, SCP2

GO term: positive regulation of intracellular lipid transport
Any process that activates or increases the frequency, rate or extent of the directed movement of lipids within cells.
Identifier: GO:0032379
Synonyms: up regulation of intracellular lipid transport; up-regulation of intracellular lipid transport; upregulation of intracellular lipid transport
Parent terms: is a positive regulation of lipid transport; is a regulation of intracellular lipid transport; is a positive regulation of intracellular transport
Regulates: positively regulates intracellular lipid transport
Child terms with annotated genes: positive regulation of intracellular sterol transport (3)
